Organism: Mus musculus
Source: miEAA, GO Annotations indirect mature

microRNAs (8):
- mmu-miR-466o-3p
- mmu-miR-3082-5p
- mmu-miR-301b-3p
- mmu-miR-3102-3p
- mmu-miR-146a-5p
- mmu-miR-466m-3p
- mmu-miR-26a-5p
- mmu-miR-146b-5p

microRNA set: thiamine transmembrane transporter activity (GO:0015234)
